# HELZ (helicase with zinc finger)

Organism: Homo sapiens
Source: RegNetwork

Targets (1):
- SMYD3 (SET and MYND domain containing 3)
